Kinase: TAOK2 (TAO kinase 2)
Species: Homo sapiens
Database: KEA3, mentha library
Content: binding partners from mentha

Interacting proteins (23):
- ABITRAM (actin binding transcription modulator)
- CIDEB (cell death inducing DFFA like effector b)
- GRB2 (growth factor receptor bound protein 2)
- KCNS3 (potassium voltage-gated channel modifier subfamily S member 3)
- KLHL12 (kelch like family member 12)
- LTBR (lymphotoxin beta receptor)
- MAP2K3 (mitogen-activated protein kinase kinase 3)
- MAP2K6 (mitogen-activated protein kinase kinase 6)
- MAP3K7 (mitogen-activated protein kinase kinase kinase 7)
- MAPRE1 (microtubule associated protein RP/EB family member 1)
- MAPRE3 (microtubule associated protein RP/EB family member 3)
- MEGF10 (multiple EGF like domains 10)
- NMUR2 (neuromedin U receptor 2)
- PCDHB16 (protocadherin beta 16)
- PKM (pyruvate kinase M1/2)
- RCHY1 (ring finger and CHY zinc finger domain containing 1)
- SLC39A8 (solute carrier family 39 member 8)
- STK25 (serine/threonine kinase 25)
- TH (tyrosine hydroxylase)
- TNKS2 (tankyrase 2)
- TUBA1A (tubulin alpha 1a)
- TUBB (tubulin beta class I)
- ZDHHC1 (zDHHC palmitoyltransferase 1)
